GO term: sarcosine oxidase activity
Species: Bos taurus
Database: Gene Ontology annotations
Description: Catalysis of the reaction: H2O + O2 + sarcosine = formaldehyde + glycine + H2O2.
Identifier: GO:0008115
Parent terms: is a oxidoreductase activity, acting on the CH-NH group of donors, oxygen as acceptor
Aspect: molecular function
Evidence codes: IBA biological aspect of ancestor; IEA electronic annotation

Genes annotated directly (1):
- PIPOX (pipecolic acid and sarcosine oxidase): enables, IEA; IBA
